# adult heart development (GO:0007512)

Organism: Mus musculus
Source: miEAA, GO Annotations indirect mature

microRNAs (83):
mmu-let-7b-5p mmu-miR-100-5p mmu-miR-105 mmu-miR-1187 mmu-miR-1198-5p mmu-miR-125b-1-3p mmu-miR-129-5p mmu-miR-141-3p mmu-miR-149-5p mmu-miR-150-5p mmu-miR-181a-5p mmu-miR-186-5p mmu-miR-188-3p mmu-miR-1896 mmu-miR-1897-5p mmu-miR-1983 mmu-miR-19b-3p mmu-miR-1a-3p mmu-miR-200a-3p mmu-miR-206-3p mmu-miR-222-3p mmu-miR-223-3p mmu-miR-24-3p mmu-miR-291a-3p mmu-miR-291a-5p
mmu-miR-291b-5p mmu-miR-294-3p mmu-miR-295-3p mmu-miR-297a-5p mmu-miR-297b-5p mmu-miR-297c-5p mmu-miR-301b-3p mmu-miR-302a-3p mmu-miR-302b-3p mmu-miR-302d-3p mmu-miR-3057-3p mmu-miR-3064-5p mmu-miR-3085-3p mmu-miR-3087-3p mmu-miR-3098-5p mmu-miR-30e-5p mmu-miR-3103-3p mmu-miR-3110-5p mmu-miR-324-3p mmu-miR-329-3p mmu-miR-33-5p mmu-miR-340-5p mmu-miR-3470b mmu-miR-3473c mmu-miR-3473d
mmu-miR-362-3p mmu-miR-363-3p mmu-miR-363-5p mmu-miR-412-3p mmu-miR-425-5p mmu-miR-466a-5p mmu-miR-466d-5p mmu-miR-466e-5p mmu-miR-466i-3p mmu-miR-466i-5p mmu-miR-466k mmu-miR-466l-5p mmu-miR-466n-5p mmu-miR-466p-5p mmu-miR-490-3p mmu-miR-501-5p mmu-miR-5107-5p mmu-miR-511-3p mmu-miR-5110 mmu-miR-5125 mmu-miR-5127 mmu-miR-541-5p mmu-miR-568 mmu-miR-590-3p mmu-miR-668-3p
mmu-miR-669d-5p mmu-miR-674-5p mmu-miR-703 mmu-miR-760-3p mmu-miR-7b-5p mmu-miR-883a-5p mmu-miR-99a-5p mmu-miR-99b-5p
